Organism: Homo sapiens
Source: Harmonizome dataset GO Biological Process Annotations 2023
Set type: biological process
Association: gene-biological process associations from curated gene annotations
Measurement: association by literature curation

Genes (13):
AGER, APP, C1QA, C5AR1, CNTF, GRN, IFNG, IFNGR1, LRP1, MAPT, PSEN1, TNF, TREM2

Gene list: astrocyte activation
A change in morphology and behavior of an astrocyte resulting from exposure to a cytokine, chemokine, cellular ligand, or soluble factor. (Gene Ontology, GO_0048143)
Link: http://amigo.geneontology.org/amigo/term/GO_0048143
